GCLM
Homo sapiens, miEAA, miRTarBase mature

microRNAs (18):
hsa-miR-15a-5p, hsa-miR-24-3p, hsa-miR-3155a, hsa-miR-3155b, hsa-miR-3663-5p, hsa-miR-371a-5p, hsa-miR-371b-5p, hsa-miR-372-5p, hsa-miR-373-5p, hsa-miR-433-5p, hsa-miR-4781-3p, hsa-miR-484, hsa-miR-5587-5p, hsa-miR-6131, hsa-miR-616-5p, hsa-miR-6801-5p, hsa-miR-6843-3p, hsa-miR-6848-3p
